TARP syndrome ORPHA:2886
Homo sapiens, Enrichr library Orphanet Augmented 2021

Set type: genes associated with a disease
Resource: http://www.orphadata.org/

Genes (101):
H2AX, SMPD4, MTA1, SPINDOC, TTLL12, LMNB2, TRMT1, RBM10, FAAP100, KLHL17, AXIN1, VARS1, DUS3L, HGH1, KDM5C, RPUSD1, RAVER1, BAG6, LONP1, PTOV1, PRPF31, NOC4L, CXXC1, TRMT2A, SLX9,
XAB2, INO80E, TCF3, BOP1, SARS2, WDR24, ATAD3A, PRPF6, FARSA, RECQL4, SPOUT1, DDX49, NDOR1, REXO1, GTF3C5, ARFGAP1, CCAR2, CPSF1, TBL3, NELFB, POLRMT, SBF1, RNF40, POLD1, WDR18,
NCLN, E4F1, FBXL6, TRAF7, SLC25A22, DDX54, SCRIB, XRCC3, NCAPH2, PRKCSH, SF3A2, MYBBP1A, U2AF2, FZR1, SNRPA, SRRT, INTS1, SIRT6, NOC2L, HSF1, LRRC45, SNAPC4, RANBP3, EDC4, RHOT2,
ATP13A1, CHTF18, DVL2, DHX37, TRIM28, PHRF1, SAFB, ZBTB17, CTU2, MAZ, GPS1, PES1, SMARCB1, ZNF282, MEN1, TRAF2, TELO2, ZNF598, PCNX3, CEP131, SART1, IRF2BP1, CCDC22, GMEB2, GTF2F1,
DCAF15
